Organism: Homo sapiens
Source: Harmonizome dataset PFOCR Pathway Figure Associations 2023
Set type: pathway

Genes (7):
- PDK1 (pyruvate dehydrogenase kinase 1)
- PTEN (phosphatase and tensin homolog)
- CBL (Cbl proto-oncogene)
- IRS1 (insulin receptor substrate 1)
- FYN (FYN proto-oncogene, Src family tyrosine kinase)
- AKT1 (AKT serine/threonine kinase 1)
- IRS2 (insulin receptor substrate 2)

Gene list: PMC3062664__F1
Metabolic insulin signaling pathway genes genotyped in the discovery cohort (Pathway Figure Optical Character Recognition, )
Study: PMC3062664
Link: https://pfocr.wikipathways.org/figures/PMC3062664__F1.html
